GO term: lipid homeostasis
Species: Pseudomonas aeruginosa PAO1
Database: Gene Ontology annotations
Description: Any process involved in the maintenance of an internal steady state of lipid within an organism or cell.
Identifier: GO:0055088
Parent terms: is a chemical homeostasis
Child terms with annotated genes: phospholipid homeostasis (2)
Aspect: biological process
Evidence codes: IGI genetic interaction; ISS sequence or structural similarity

Genes annotated directly (2):
- PA5307 (hypothetical protein): involved in, IGI with PA4476, PA2542 PMID:38305166; ISS
- PA2542 (hypothetical protein): involved in, IGI with PA5307 PMID:38305166

Further genes annotated to more specific terms (2):
- PA0919 (hypothetical protein)
- PA0920 (hypothetical protein)
